# Gorham's disease

Organism: Homo sapiens
Source: Enrichr library Rare Diseases AutoRIF Gene Lists
Set type: genes associated with a disease
Resource: https://amp.pharm.mssm.edu/geneshot/

Genes (162):
PLA2G4A, MAL, SPP1, EED, NET1, CD99, TGFB1, CXCR2, TNFRSF11B, PTEN, USP6, CSF1R, BAX, RUNX2, MUSK, CSK, FES, CAD, MMP14, REN, EGFR, G6PD, DOK5, ACP5, ICAM1,
NFATC1, ARC, EGF, MAF, CA2, HIF1A, TBCA, C2, NAMPT, IL6R, BMP2, TG, HGF, C3, SACS, RUNX3, IL17C, CD44, IGF1, CXCR4, GLA, GAPDH, PKHD1, PLAC8, ITGBL1,
LMNA, MSC, RAC1, RHOU, CSF1, FOS, GCG, VEGFC, CCL4, CCL2, C7, MSN, MMP2, AMACR, RUNX1, C6, CYLD, PSTPIP2, LGALS3, C5, CCL7, LEPR, MARCO, TLR4, FLT1,
TNF, MIP, FASLG, MMP9, CASP8, NKX3-1, CD34, COIL, MMP13, CRP, SELL, NSF, SIRT1, HP, CCL5, PTH, SYK, MOG, ARHGEF1, TIMP3, GSS, APC, CD38, WNT5A, MKI67,
GBA1, CTSK, MMP3, ADAM17, KDR, PAPPA, CASP9, COL1A1, CD79B, RAG2, CCL3, SRI, FLT4, ANTXR1, KL, PALM, CD14, PKD2, TRAF6, FAS, SP7, TNFRSF11A, TCF3, PRKAR1A, BAD,
SQSTM1, DOCK5, IKBKB, PDGFRB, PDGFB, LPIN2, EGLN1, RHO, ANG, CXCL12, PTHLH, EDA, VEGFA, PARP1, CASP3, CCR1, HPR, CD79A, ABCC5, MARS1, MAFB, TNFSF10, RBP4, CTSC, BCR,
FAH, GEM, RELA, FRZB, LTB, SRC, MTOR, S100A4, RHOA, TNFSF11, ARF6, CAST
